Organism: Drosophila melanogaster
Source: Gene Ontology annotations
Aspect: biological process
Evidence codes: IGI genetic interaction; IMP mutant phenotype

Genes annotated directly (3):
- CASK (CASK): involved in, IGI with Nrx-1 PMID:19379781; IMP PMID:19379781
- mnb (minibrain): involved in, IMP PMID:24977345
- Ppt1 (Palmitoyl-protein thioesterase 1): involved in, IMP PMID:24091420

GO term: positive regulation of synaptic vesicle endocytosis
Any process that activates or increases the frequency, rate or extent of synaptic vesicle endocytosis.
Identifier: GO:1900244
Synonyms: up regulation of synaptic vesicle endocytosis; up-regulation of synaptic vesicle endocytosis; upregulation of synaptic vesicle endocytosis
Parent terms: is a positive regulation of endocytosis; is a regulation of synaptic vesicle endocytosis; is a positive regulation of synaptic vesicle recycling
Regulates: positively regulates synaptic vesicle endocytosis
